TNF related weak inducer of apoptosis TWEAK signaling
Homo sapiens, Harmonizome dataset WikiPathways Pathways 2024

Link: https://www.wikipathways.org/pathways/WP2036.html
Set type: pathway
Association: protein-pathway associations from curated pathways
Measurement: association by literature curation

Genes (38):
- AKT1 (AKT serine/threonine kinase 1)
- AKT2 (AKT serine/threonine kinase 2)
- BIRC2 (baculoviral IAP repeat containing 2)
- BIRC3 (baculoviral IAP repeat containing 3)
- CASP3 (caspase 3)
- CASP7 (caspase 7)
- CASP8 (caspase 8)
- CHUK (component of inhibitor of nuclear factor kappa B kinase complex)
- CTNNB1 (catenin beta 1)
- FADD (Fas associated via death domain)
- GSK3B (glycogen synthase kinase 3 beta)
- HDAC1 (histone deacetylase 1)
- IKBKB (inhibitor of nuclear factor kappa B kinase subunit beta)
- JUN (Jun proto-oncogene, AP-1 transcription factor subunit)
- MAP3K14 (mitogen-activated protein kinase kinase kinase 14)
- MAP3K7 (mitogen-activated protein kinase kinase kinase 7)
- MAPK1 (mitogen-activated protein kinase 1)
- MAPK14 (mitogen-activated protein kinase 14)
- MAPK3 (mitogen-activated protein kinase 3)
- MAPK8 (mitogen-activated protein kinase 8)
- MAPK9 (mitogen-activated protein kinase 9)
- NFKB1 (nuclear factor kappa B subunit 1)
- NFKB2 (nuclear factor kappa B subunit 2)
- NFKBIA (NFKB inhibitor alpha)
- NFKBIB (NFKB inhibitor beta)
- RAC1 (Rac family small GTPase 1)
- RAF1 (Raf-1 proto-oncogene, serine/threonine kinase)
- RELA (RELA proto-oncogene, NF-kB subunit)
- RELB (RELB proto-oncogene, NF-kB subunit)
- RIPK1 (receptor interacting serine/threonine kinase 1)
- TNF (tumor necrosis factor)
- TNFRSF12A (TNF receptor superfamily member 12A)
- TNFSF12 (TNF superfamily member 12)
- TRAF1 (TNF receptor associated factor 1)
- TRAF2 (TNF receptor associated factor 2)
- TRAF3 (TNF receptor associated factor 3)
- TRAF5 (TNF receptor associated factor 5)
- TRIM63 (tripartite motif containing 63)
